# transferase activity, transferring phosphorus-containing groups

Organism: Candida tropicalis MYA-3404
Source: Gene Ontology annotations
Aspect: molecular function
Evidence codes: IEA electronic annotation

Catalysis of the transfer of a phosphorus-containing group from one compound (donor) to another (acceptor).

Genes annotated directly: enables, IEA (125):
CTRG_04080 PKH3 CTRG_02913 SSK2 CHK1 CTRG_03167 RAD53 SNF1 GIN4 CTRG_04862 TPK1 CKA1 VPS34 ABC1 RIM11 STE11 PAN3 CTRG_02793 CTRG_06062 CDC5 CTRG_03523 YAK1 TPK2 CTRG_01951 HOG1
DUN1 SWE1 CRK1 SHA3 PBS2 PIKA RIM15 CDC28 CDC7 CTRG_00903 CTRG_01702 KNS1 CST20 MEC1 CTRG_00022 KIN2 FUN31 CBK1 CTRG_02406 NPR1 CTRG_02685 AKL1 CTRG_01908 HST7 SLN1
HRR25 PTK2 CTRG_06238 TPT1 CTRG_02649 PKC1 CTRG_04213 CTRG_02511 PRK1 PRR2 CTRG_04016 CTRG_01144 YPD1 DBF2 NIK1 CDC15 MPS1 CTRG_01283 CTRG_05999 CTRG_02827 KIN3 CTRG_03316 MKC1 KSP1 IPL1
HRK1 CAK1 CMK2 CTRG_04564 HSL1 GCN2 TOR1 CTRG_05043 CTRG_04535 CTRG_04253 CEK2 RIO2 KIC1 CTRG_02916 RCK2 CTRG_03949 CTRG_03439 CTRG_01819 CKA2 BCK1 MKK2 CTRG_00651 CTRG_01589 CLA4 YCK2
CEX1 BUB1 CTRG_04427 PHO85 CDS1 CTRG_04481 SCH9 CEK1 STT4 IPT1 CTRG_02355 ATG1 CTRG_04174 CTRG_06011 CTRG_04272 CMK1 IRE1 SSN3 CTRG_01703 CSK1 CTRG_05504 CTRG_05553 VPS15 IME2 CTRG_04262

Further genes annotated to more specific terms (139):
PPT2, RPC40, CTRG_04456, CTRG_00218, DPB2, FAS2, CTRG_00585, CTRG_04853, MSS4, RPC10, DAK2, CTRG_03281, CTRG_04811, HYS2, HOM3, THI6, UAP1, CTRG_05399, POL2, CTRG_03283, ALG7, CTRG_00387, CTRG_04155, HXK2, GUK1,
CTRG_04957, CTRG_06121, CTRG_01737, GLK1, PGK1, CTRG_01168, CTRG_04637, IPK1, CTRG_01044, GCD6, CTRG_05298, PRI2, CTRG_04517, CTRG_00254, CTRG_03903, DBF4, CTRG_02363, CTRG_06108, CTRG_02153, TERT, PRS1, URA6, CTRG_05248, PFK2, UGP1,
CTRG_00871, POS5, FOL1, CTRG_06236, RPC11, CDC19, MET3, MET14, EST3, GAL7, RPB7, ARO1, RPO21, RPC19, ARG5,6, HGC1, CDC6, MUQ1, APA2, POL3, CHO1, THI20, PCT1, CTRG_04284, PFK1,
MOB2, CTRG_05088, AFL1, CTRG_01587, CCN1, URK1, CTRG_02847, RPA135, DCR1, CTRG_03190, CTRG_04055, YNK1, RPA12, PRO1, CTRG_04279, LIG1, IPK2, RPO26, XKS1, ADO1, HXK1, CLG1, CTRG_03566, LYS5, TEL1,
CTRG_05003, ERG12, CTRG_00724, POL32, CTRG_03468, POL1, RPO41, RBK1, CTRG_00048, CTRG_00281, RPC53, PRS5, CTRG_00812, CTRG_02770, THG1, THR1, LCB4, KCS1, PFK26, CTRG_03853, CTRG_05047, BUD16, CTRG_02249, CTRG_04536, CTRG_04092,
REV3, ADK1, CTRG_00060, CLN3, PEL1, CTRG_02862, CTRG_01834, CTRG_02790, POL5, GUT1, CGT1, GAL1, PSA2, RPB4

Identifier: GO:0016772
Parent terms: is a transferase activity
Child terms with annotated genes: kinase activity (169); phosphotransferase activity, alcohol group as acceptor (165); phosphotransferase activity, carboxyl group as acceptor (4); phosphotransferase activity, nitrogenous group as acceptor (3); phosphotransferase activity, phosphate group as acceptor (7); diphosphotransferase activity (6); nucleotidyltransferase activity (62); phosphotransferase activity, for other substituted phosphate groups (9)
